endoderm
Danio rerio, FishEnrichr library Phenotype GeneRIF

Set type: genes linked to the term through PubMed papers that mention both

Genes (15):
- 192346
- apela (apelin receptor early endogenous ligand)
- cxcr4a (C-X-C motif chemokine receptor 4a)
- foxi1 (forkhead box i1)
- jag1b (jagged canonical Notch ligand 1b)
- jag2b (jagged canonical Notch ligand 2b)
- lft1 (lefty1)
- lft2 (lefty2)
- nanog (nanog homeobox)
- ndr1 (nodal-related 1)
- ndr2 (nodal-related 2)
- smad2 (SMAD family member 2)
- tdgf1 (teratocarcinoma-derived growth factor 1)
- vtg1 (vitellogenin 1)
- wnt4 (wingless-type MMTV integration site family, member 4)
